GO term: glycine import into mitochondrion
Species: Saccharomyces cerevisiae S288C
Database: Gene Ontology annotations
Description: The process in which glycine is transported from the cytosol into the mitochondrial matrix.
Identifier: GO:1904983
Synonyms: transmembrane glycine transport from cytosol to mitochondrion
Parent terms: is a amino acid transmembrane transport; is a glycine transport; is a import into the mitochondrion; is a carboxylic acid transmembrane transport
Aspect: biological process
Evidence codes: IBA biological aspect of ancestor; IEA electronic annotation; IGI genetic interaction; IMP mutant phenotype

Genes annotated directly (2):
- HEM25 (Hem25p): involved in, IGI with SER1 PMID:26821380; IGI with YMC1 PMID:26821380; IMP PMID:26821380; IMP PMID:27476175; 2 more
- YMC1 (organic acid transporter): involved in, IGI with HEM25 PMID:26821380
